# Human papillomavirus 201 E6 (gene: E6)

Organism: Homo sapiens
Source: Enrichr library Virus-Host PPI P-HIPSTer 2020
Set type: human proteins that interact, or are predicted to interact, with a virus or viral protein
Resource: http://phipster.org/

Genes (9):
BRCA1, SRC, GRB2, RBL1, RB1, RBL2, BAG3, STAT1, STAT3
